Organism: Homo sapiens
Source: Enrichr library Rare Diseases AutoRIF ARCHS4 Predictions
Set type: genes associated with a disease
Resource: https://amp.pharm.mssm.edu/geneshot/

Genes (200):
DOT1L, EIF3B, NOTCH2, CIC, NUMA1, DHX37, ANAPC2, ZDHHC5, ARHGAP35, ADIPOR2, ATXN1L, PTBP1, RP11-958N24.1, ARHGEF11, FAM120A, MAML1, RRBP1, AGPAT3, BAG6, UBE3C, ARFGEF2, TRIP12, SKI, SCRIB, UGGT1,
KHSRP, ZNF710, PRKCSH, SDF4, PHRF1, NEURL4, NACC1, MYH9, SYMPK, SP1, BLTP2, LONP1, WDR81, TMEM127, SMARCD2, TCF20, PLXNB2, HCFC1, TRAPPC10, FLNA, HUWE1, INF2, TATDN2, ISY1-RAB43, APH1A,
SRRM2, EEF2, CAPN15, REXO1, PBX2, SLC4A2, ZSWIM8, UBTF, NFE2L1, SZRD1, CMTR1, PRPF8, TBC1D2B, SBNO2, ATXN2L, GCN1, FBRS, DVL3, SNRNP200, DNM2, PRRC2A, GANAB, NDST1, KMT2B, MAPKAPK2,
PICALM, DLST, TBC1D9B, ANO6, POM121, SENP3, DHX38, CLTC, PRR12, ZNF592, BAZ2A, SREBF2, PTPN23, MAZ, XAB2, SCAF1, HNRNPL, CHERP, ZC3H7B, HIRA, DIDO1, KDM2A, RAPGEF1, ATRN, MYO9B,
ACIN1, DDB1, ABL1, CARM1, IGF2R, RNF40, RAB35, GATAD2A, MOGS, CERS2, PLEKHM2, LMNB1, FURIN, SEC16A, HTT, RAD23B, USP19, CNOT3, NUCB1, CPSF7, ILRUN, FBXL19, SUPT6H, GAK, BCL9L,
SLC39A7, TMEM259, NPLOC4, GBF1, UPF1, DCAF15, NCOR2, UBP1, ARHGEF2, KDM5C, CLUH, CENPB, ATXN7L3, MINK1, HNRNPUL1, RXRA, EIF4G1, LARP1, KDM3B, ERF, STRN4, ANKRD52, CNOT1, LRRC59, PIEZO1,
WNK1, MCM3AP, INTS1, PCNX3, AP3D1, SEPTIN9, RPTOR, FAM168B, OGFR, PACSIN2, INCENP, LRP5, SMG5, MGAT4B, INPPL1, PLCG1, RNF169, SBF1, CABIN1, STRN, TRIM28, NOP9, TLN1, LASP1, TRIM25,
ACTN4, POLR2A, U2AF2, SRCAP, KHNYN, CCAR2, TRAF7, UBR4, SEC61A1, ADAR, GNB2, TRRAP, ERGIC1, TMEM63B, ZNF865, PKD1P1, CDC42BPB, TGOLN2, HDLBP, FLII, PPP6R1, AKT1, GTF3C1, TAOK2, PRRC2B

Set: Bannayan-Riley-Ruvalcaba syndrome
